microRNA set: CEBPD
Species: Homo sapiens
Database: miEAA, TransmiR Transcription factors precursor

microRNAs (194):
hsa-mir-3189, hsa-mir-6132, hsa-mir-6835, hsa-mir-6514, hsa-mir-3662, hsa-mir-6077, hsa-mir-760, hsa-mir-6732, hsa-mir-345, hsa-mir-6734, hsa-mir-144, hsa-mir-7854, hsa-mir-3188, hsa-mir-4690, hsa-mir-3680-2, hsa-mir-939, hsa-mir-5000, hsa-mir-6775, hsa-mir-5094, hsa-mir-7109, hsa-mir-555, hsa-mir-5696, hsa-mir-6771, hsa-mir-3163, hsa-mir-1304,
hsa-mir-10399, hsa-mir-581, hsa-mir-4706, hsa-mir-4451, hsa-mir-423, hsa-mir-3655, hsa-mir-215, hsa-mir-3184, hsa-mir-4804, hsa-mir-3134, hsa-mir-33a, hsa-mir-4645, hsa-mir-6741, hsa-mir-4639, hsa-mir-6726, hsa-mir-5010, hsa-mir-5188, hsa-mir-6849, hsa-mir-3117, hsa-mir-320a, hsa-mir-4530, hsa-mir-4748, hsa-mir-4803, hsa-mir-532, hsa-mir-7846,
hsa-mir-7844, hsa-mir-4665, hsa-mir-4732, hsa-mir-4252, hsa-mir-624, hsa-mir-4633, hsa-mir-648, hsa-mir-3651, hsa-mir-3611, hsa-mir-5009, hsa-mir-4489, hsa-mir-5087, hsa-mir-3142, hsa-mir-3682, hsa-mir-6829, hsa-mir-10396a, hsa-mir-6799, hsa-mir-1234, hsa-mir-146a, hsa-mir-6125, hsa-mir-3122, hsa-mir-193b, hsa-mir-5697, hsa-mir-6716, hsa-mir-616,
hsa-mir-4766, hsa-mir-5088, hsa-mir-1302-3, hsa-mir-5698, hsa-mir-4285, hsa-mir-6848, hsa-mir-7855, hsa-mir-4660, hsa-mir-7973-2, hsa-mir-4654, hsa-mir-4289, hsa-mir-4796, hsa-mir-4782, hsa-mir-4726, hsa-mir-6840, hsa-mir-548at, hsa-mir-660, hsa-mir-219a-1, hsa-mir-1207, hsa-mir-5684, hsa-mir-4470, hsa-mir-620, hsa-mir-548aa-2, hsa-mir-4441, hsa-mir-129-1,
hsa-mir-885, hsa-mir-6744, hsa-mir-483, hsa-mir-3614, hsa-mir-362, hsa-mir-1302-10, hsa-mir-500a, hsa-mir-4312, hsa-mir-32, hsa-mir-146b, hsa-mir-4257, hsa-mir-4651, hsa-mir-4678, hsa-mir-8072, hsa-mir-3680-1, hsa-mir-4734, hsa-mir-451a, hsa-mir-6769b, hsa-mir-6504, hsa-mir-6859-3, hsa-mir-1915, hsa-mir-4276, hsa-mir-486-1, hsa-mir-606, hsa-mir-4524a,
hsa-mir-3181, hsa-mir-638, hsa-mir-568, hsa-mir-613, hsa-mir-1248, hsa-mir-4435-1, hsa-mir-4435-2, hsa-mir-636, hsa-mir-12119, hsa-mir-3191, hsa-mir-2278, hsa-mir-6883, hsa-mir-664b, hsa-mir-3652, hsa-mir-5187, hsa-mir-548h-2, hsa-mir-3648-2, hsa-mir-194-1, hsa-mir-501, hsa-mir-626, hsa-mir-126, hsa-mir-4256, hsa-mir-3128, hsa-mir-612, hsa-mir-1303,
hsa-mir-6730, hsa-mir-188, hsa-mir-548c, hsa-mir-502, hsa-mir-3190, hsa-mir-3664, hsa-mir-4668, hsa-mir-375, hsa-mir-11401, hsa-mir-4522, hsa-mir-1238, hsa-mir-4484, hsa-mir-4503, hsa-mir-6124, hsa-mir-125b-2, hsa-mir-7111, hsa-mir-3143, hsa-mir-7849, hsa-mir-607, hsa-mir-4485, hsa-mir-1302-5, hsa-mir-643, hsa-mir-95, hsa-mir-1205, hsa-mir-3646,
hsa-mir-1200, hsa-mir-5690, hsa-mir-4728, hsa-mir-6513, hsa-mir-361, hsa-mir-554, hsa-mir-6793, hsa-mir-4504, hsa-mir-12136, hsa-mir-6843, hsa-mir-3200, hsa-mir-500b, hsa-mir-6870, hsa-mir-922, hsa-mir-4640, hsa-mir-4646, hsa-mir-6853, hsa-mir-6787, hsa-mir-4729
